transforming growth factor beta1-type ii receptor complex
Homo sapiens, Harmonizome dataset COMPARTMENTS Text-mining Protein Localization Evidence Scores

A protein complex that consists of a dimeric transforming growth factor beta (TGF-beta) type II receptor bound to a TGF-beta1 dimer. (Gene Ontology, GO_0070020)

Set type: cellular component
Association: protein-cellular component associations from automated text-mining of biomedical literature
Measurement: association by text-mining

Genes (14):
- TGFBR2 (transforming growth factor beta receptor 2)
- TGFB1 (transforming growth factor beta 1)
- ACVR2A (activin A receptor type 2A)
- ITGA1 (integrin subunit alpha 1)
- KLK7 (kallikrein related peptidase 7)
- ATF2 (activating transcription factor 2)
- DRD2 (dopamine receptor D2)
- CMA1 (chymase 1)
- SMAD7 (SMAD family member 7)
- IGF2R (insulin like growth factor 2 receptor)
- SMAD4 (SMAD family member 4)
- SMAD3 (SMAD family member 3)
- MAPK14 (mitogen-activated protein kinase 14)
- SERPINE1 (serpin family E member 1)
